microRNA set: HSPB8
Species: Homo sapiens
Database: miEAA, miRTarBase mature

microRNAs (20):
hsa-miR-1226-3p, hsa-miR-128-3p, hsa-miR-1296-3p, hsa-miR-193b-5p, hsa-miR-194-3p, hsa-miR-216a-3p, hsa-miR-3170, hsa-miR-3190-3p, hsa-miR-3681-3p, hsa-miR-4491, hsa-miR-4645-5p, hsa-miR-4657, hsa-miR-4673, hsa-miR-4755-3p, hsa-miR-6079, hsa-miR-671-5p, hsa-miR-6742-5p, hsa-miR-6828-5p, hsa-miR-6833-5p, hsa-miR-6855-5p
